Organism: Macaca mulatta
Source: Gene Ontology annotations (part 1 of 2)
Aspect: cellular component
Evidence codes: IBA biological aspect of ancestor; IEA electronic annotation; ISS sequence or structural similarity

Genes annotated directly (16):
- ACLY (ATP citrate lyase): located in, IEA | is active in, IEA; IBA
- PDE1B (phosphodiesterase 1B): located in, IEA | part of, IEA
- MTHFD1 (methylenetetrahydrofolate dehydrogenase, cyclohydrolase and formyltetrahydrofolate synthetase 1): is active in, IEA; IBA | located in, IEA
- PPM1F (protein phosphatase, Mg2+/Mn2+ dependent 1F): located in, IEA; ISS | is active in, IBA
- UAP1 (UDP-N-acetylglucosamine pyrophosphorylase 1): located in, IEA | is active in, IEA; IBA
- CDA (cytidine deaminase): is active in, IEA; IBA | located in, IEA
- AKR1B1 (aldo-keto reductase family 1 member B): is active in, IEA; IBA | located in, IEA
- SLFN12 (schlafen family member 12): part of, IEA
- PDE3A (phosphodiesterase 3A): is active in, IBA | located in, IEA | part of, IEA
- CMTM3 (CKLF like MARVEL transmembrane domain containing 3): part of, IEA
- DPYSL3 (dihydropyrimidinase like 3): located in, ISS | is active in, IBA
- EIF4EBP1 (eukaryotic translation initiation factor 4E binding protein 1): is active in, IBA | located in, IEA; ISS
- SIRT5 (sirtuin 5): located in, IEA; ISS | is active in, IBA
- SOD1 (superoxide dismutase 1): is active in, IBA | located in, IEA; ISS
- WDR73 (WD repeat domain 73): colocalizes with, IBA; IEA
- PRRC2A (proline rich coiled-coil 2A): is active in, IBA | located in, IEA; ISS

Genes annotated directly: located in, IEA (2083):
A0A1D5Q7H3, A0A1D5QK65, A0A1D5R8D2, A0A1D5RHB2, A0A5F7Z9Q7, A0A5F7ZHW8, A0A5F7ZLK6, A0A5F7ZRJ2, A0A5F7ZRN1, A0A5F8AKG3, A0A5F8AMX2, A0A5K1VB26, AACS, AANAT, ABCA12, ABCB4, ABCF1, ABCF2, ABHD10, ABHD14B, ABHD5, ABI2, ABL1, ABL2, ABRAXAS2,
ABTB1, ACACA, ACBD6, ACKR2, ACOT13, ACSBG2, ACSS2, ADCY4, ADO, ADRA1A, AFG2A, AFTPH, AGBL1, AGBL2, AGBL3, AGBL5, AGO1, AGO2, AGTPBP1, AHNAK, AHNAK2, AHR, AIFM2, AIFM3, AIMP1,
AIMP2, AIP, AIRIM, AJUBA, AK7, AK8, AK9, AKAIN1, AKAP10, AKAP11, AKAP12, AKAP13, AKR1C1, AKT1, AKT1S1, AKT2, AKT3, AKTIP, ALDH1A3, ALDH3A1, ALKBH8, ALOX12B, ALPK1, ALS2, AMBP,
AMBRA1, AMPH, ANKFY1, ANKIB1, ANKLE1, ANKRA2, ANKRD1, ANKRD11, ANKRD2, ANKRD34A, ANKRD34B, ANKRD37, ANKRD45, ANKRD9, ANXA1, ANXA11, ANXA2, ANXA7, ANXA9, AOX1, AP1AR, AP1G1, AP1G2, AP4B1, AP4M1,
APAF1, APBB3, APC2, APEH, APLF, APOB, APOBEC3H, APPL1, AR, ARB2A, ARF1, ARF6, ARFGAP3, ARFGEF1, ARFGEF2, ARFIP1, ARFIP2, ARHGAP1, ARHGAP18, ARHGAP22, ARHGAP26, ARHGAP29, ARHGAP32, ARHGAP4, ARHGAP45,
ARHGAP6, ARHGEF1, ARHGEF16, ARHGEF18, ARHGEF25, ARHGEF26, ARHGEF3, ARHGEF4, ARHGEF40, ARHGEF5, ARHGEF7, ARID3A, ARID4B, ARL14EP, ARL4A, ARL4C, ARMC1, ARMC7, ARMC8, ARMCX3, ARMH1, ARRB2, ASAP2, ASB1, ASB10,
ASB11, ASB13, ASB14, ASB15, ASB16, ASB2, ASB3, ASB4, ASB5, ASB6, ASB8, ASB9, ASCC3, ASPSCR1, ATF5, ATG10, ATG16L1, ATG16L2, ATG4B, ATP23, ATP2A1, ATP6V1B1, ATP6V1B2, ATP6V1G1, ATP6V1G3,
ATP6V1H, ATXN1, ATXN2L, ATXN7, AXDND1, AXIN2, AZIN2, BAALC, BABAM2, BACH2, BAD, BAG6, BAIAP2, BAIAP2L1, BAIAP3, BAP1, BBIP1, BBS9, BCAT1, BCL2, BCL2L1, BCL2L10, BCL2L14, BCR, BDH2,
BECN1, BEND5, BEX4, BFSP1, BIN1, BIRC2, BIRC3, BLK, BLMH, BLNK, BLOC1S3, BLTP3A, BLTP3B, BLVRB, BNIPL, BPIFB4, BPTF, BRAF, BRAP, BSPRY, BTK, BUB1B, C16H17orf75, C19H19orf12, C1H1orf116,
C1H1orf198, C1QBP, C2CD5, C9orf72, CA13, CA7, CABP4, CALB2, CALCOCO1, CALCOCO2, CALM3, CALML6, CALR, CAMK2N2, CAMKK2, CAMSAP1, CAND1, CAND2, CAPN1, CAPN10, CAPN2, CAPN3, CAPRIN1, CAPRIN2, CARD14,
CARHSP1, CARMIL1, CASP3, CASP6, CASP8, CASTOR1, CAVIN1, CAVIN2, CAVIN3, CBL, CBLB, CBX7, CC2D1A, CC2D1B, CCDC124, CCDC134, CCDC39, CCDC50, CCDC6, CCDC88A, CCDC88B, CCDC91, CCHCR1, CCN3, CCNA2,
CCNB1, CCNB2, CCND2, CCND3, CCNF, CCT2, CCT4, CCT6A, CCT6B, CCT8, CD2BP2, CDAN1, CDC34, CDC37, CDC37L1, CDC42, CDC42BPG, CDC45, CDCA7, CDCA7L, CDK1, CDK16, CDK2AP1, CDK4, CDK5,
CDK5RAP2, CDK5RAP3, CDK6, CDK7, CDKN1A, CDKN1B, CDKN2D, CDKN3, CEP290, CEP55, CEP57, CEP85, CEP89, CERS5, CFAP298, CFAP410, CFLAR, CHAC1, CHD9, CHML, CHMP2B, CHMP4B, CHMP4C, CHMP5, CHMP7,
CHP2, CHPF, CHUK, CIAO2A, CIAO2B, CIAPIN1, CIDEA, CIDEB, CIDEC, CIPC, CIT, CLEC16A, CLIC1, CLIC2, CLIC4, CLN3, CLOCK, CLTC, CLTCL1, CLU, CMBL, CMIP, CNBD2, CNBP, CNEP1R1,
CNKSR3, CNN3, CNOT10, CNOT3, CNOT4, CNOT6L, CNOT9, COG3, COG4, COL21A1, COMMD1, COMMD5, COMMD8, COPB1, COPB2, COPS3, COPS5, COPS7A, COPS8, CORO1B, CORO7, COTL1, COX4I1, CPEB1, CPLX1,
CPLX2, CPLX3, CPNE3, CPPED1, CPSF7, CREB3, CRKL, CRLF3, CRTC1, CRTC3, CRY2, CRYAA, CRYAB, CRYM, CRYZ, CSDE1, CSE1L, CSK, CSNK1A1, CSNK1D, CSNK1G1, CSNK1G2, CSRP3, CTNNAL1, CTNNB1,
CTNND1, CTSG, CTU1, CUL1, CUL9, CUTC, CYB5A, CYFIP2, CYTH1, CYTH2, CYTH3, DAO, DAZAP1, DBNL, DCAF4L1, DCAF8, DCP1B, DCPS, DCT, DCTN3, DCUN1D3, DCX, DDHD2, DDIT4, DDN,
DDO, DDX20, DDX21, DDX25, DDX3Y, DDX55, DDX6, DDX60, DEDD, DENND2A, DENND4A, DENND4B, DENND4C, DENND5A, DENR, DEPDC5, DESI1, DFFA, DFFB, DGKA, DGKD, DGKE, DGKG, DGKI, DGKQ,
DGKZ, DGLUCY, DGUOK, DHX30, DHX36, DHX58, DHX9, DIABLO, DICER1, DIS3, DIS3L, DISC1, DLC1, DLEC1, DLGAP5, DMAP1, DMPK, DMTN, DNAAF2, DNAAF4, DNAAF5, DNAJA3, DNAJB6, DNAJC21, DNAJC3,
DNAJC5, DNAJC9, DND1, DNM2, DNMBP, DNPH1, DNTT, DOCK10, DOCK3, DOCK4, DOCK5, DOCK8, DOK1, DOP1A, DOP1B, DPP3, DPP8, DRG1, DRG2, DTX1, DTX2, DTX3L, DUOXA2, DUS2, DUSP23,
DYNC2I2, DYNC2LI1, DYNLL1, DYRK2, DZIP1, ECSIT, ECT2, EEA1, EEF1AKMT2, EFNB2, EFR3A, EFR3B, EGLN1, EGLN3, EHBP1, EHD2, EI24, EIF2AK2, EIF2B1, EIF2B2, EIF2B3, EIF2B4, EIF2B5, EIF2S1, EIF2S2,
EIF2S3, EIF3B, EIF3D, EIF3E, EIF3F, EIF3G, EIF3H, EIF3I, EIF3J, EIF3K, EIF3L, EIF3M, EIF4A1, EIF4A2, EIF4E, EIF4E2, EIF4ENIF1, EIF4G1, EIF4G2, EIF5, ELAC1, ELAVL1, ELMO2, ELP2, ELP3,
ELP6, EML1, EML4, ENAH, ENGASE, ENO2, EPB41, EPHX2, EPRS1, EPS15, EPS8L2, ERAL1, ERBB2, ERG, ERICH3, ERMAP, EVI5, EVPL, EXO5, EXOC1, EXOC7, EXOSC10, EXOSC2, EXOSC3, EXOSC4,
EXOSC5, EXOSC7, EXOSC8, EXOSC9, EYA2, EZHIP, EZR, F6UJ19, F6YI58, F7DWN8, F7GPG9, F7HFM6, FABP1, FADD, FAF1, FAHD1, FAM110A, FAM110B, FAM114A1, FAM120A, FAM131B, FAM47E, FANCC, FANK1, FARP1,
FARP2, FARSB, FASN, FAU, FBXO2, FBXO32, FBXO7, FBXW11, FCHO1, FCRLB, FEM1B, FER, FERMT1, FERMT2, FES, FGD1, FGD2, FGF1, FGFR1, FGR, FH, FHIT, FHOD1, FKBP1A, FKBP3,
FKBP6, FLNA, FLNB, FLNC, FLT4, FMN1, FMN2, FMR1, FN3KRP, FNBP1L, FNIP2, FOCAD, FOXO1, FOXO3, FOXO4, FOXP3, FOXP4, FRK, FRMD8, FRMPD1, FSCN1, FSD1, FTCD, FTH1, FTO,
FTSJ1, FXN, FXR1, FXR2, FYN, G2E3, GAD2, GARS1, GBA2, GBP3, GCA, GCC1, GCC2, GCHFR, GCLC, GEMIN2, GEMIN4, GEMIN5, GEMIN6, GEMIN8, GFER, GGCT, GIMAP8, GIPC1, GIPC2,
GJA1, GLE1, GLI1, GLI3, GLMP, GLO1, GLRX, GLT1D1, GLUL, GLYCTK, GMEB2, GMIP, GNA12, GNA13, GNAI1, GNAI2, GNAI3, GNB5, GOLGA3, GPATCH3, GPBP1, GPCPD1, GPER1, GPN1, GPS1,
GPS2, GPSM1, GPSM2, GPX2, GPX4, GRAP, GRAP2, GRB2, GRB7, GRK2, GSDMA, GSDMC, GSDMD, GSDME, GSN, GSPT1, GSTA2, GSTA4, GSTM2, GSTM4, GSTO1, GSTT2B, GTF2E2, GUCY1A2, GUK1,
H9H5Q1, HABP4, HARBI1, HBS1L, HCFC2, HCK, HCLS1, HDAC3, HDAC4, HDAC5, HDAC7, HDGFL3, HEATR5A, HEATR5B, HECW1, HELB, HERC3, HERC4, HERC6, HGS, HIF1A, HIF1AN, HIF3A, HINT1, HIP1R,
HIPK1, HIPK3, HIVEP1, HLCS, HMBOX1, HMMR, HNF4G, HNRNPD, HNRNPU, HOMER1, HOMER2, HOMER3, HOOK2, HPCA, HPCAL1, HPGD, HPGDS, HPS5, HPS6, HRAS, HSCB, HSF1, HSFX3, HSP90B1, HSPA5,
HSPB1, HSPB6, HSPB8, HTRA1, HTRA2, HTT, HUS1, HUWE1, HYCC1, HYCC2, HYLS1, IBTK, ICA1, ID2, IDH2, IDO1, IFI35, IGHMBP2, IKBKB, IKBKE, IKZF3, IL10RA, IL16, IL18, IL1B,
IL1RN, IL22RA2, IL26, IL27, IL36G, IL37, ILF2, ILK, IMPDH1, IMPDH2, INO80, INPP5K, INTS11, INTS5, INTS9, IP6K1, IPO5, IQSEC1, IQSEC3, IRAK1, IRAK4, IRF2, IRF3, IRF6, IRF7,
IRF9, ISCU, IST1, ITCH, ITFG2, ITK, ITPKB, IVL, IVNS1ABP, JMJD6, JMJD7, JOSD1, JOSD2, JPT2, JUP, KALRN, KANK2, KANSL2, KARS1, KAT2B, KAT7, KATNAL1, KATNB1, KAZN, KBTBD6,
KBTBD7, KCMF1, KCNAB1, KCNS3, KCTD5, KCTD7, KDR, KEAP1, KIDINS220, KIF11, KIF14, KIF15, KIF18B, KIF2A, KIF3A, KIF4A, KIF4B, KIF5B, KIFBP, KIN, KLC2, KLHDC8B, KLHL13, KLHL14, KLHL20,
KLHL22, KLHL41, KLHL7, KLHL9, KMT2C, KMT2E, KNTC1, KPNA2, KPNA3, KPNA4, KPNA5, KPNB1, KRT10, KRT12, KRT13, KRT15, KRT16, KRT17, KRT18, KRT19, KRT2, KRT20, KRT24, KRT25, KRT26,
KRT27, KRT28, KRT3, KRT32, KRT33A, KRT35, KRT36, KRT37, KRT39, KRT4, KRT40, KRT5, KRT7, KRT71, KRT72, KRT73, KRT74, KRT75, KRT76, KRT78, KRT79, KRT8, KRT82, KRT84, KRT85,
KRT86, KRT9, KRTAP29-1, KRTAP4-1, KSR1, KYAT1, KYNU, LACTB2, LANCL2, LARS1, LATS2, LAX1, LCK, LCP1, LCP2, LDLRAP1, LECT2, LEPROTL1, LGALS3, LGALS8, LIF, LIMD2, LIMK1, LIMK2, LIN28B,
LLGL2, LMLN, LNX1, LOC100424162, LOC106992334, LOC106992352, LOC106994039, LOC106995433, LOC106995434, LOC106995808, LOC106996453, LOC114669765, LOC694289, LOC695050, LOC695959, LOC697511, LOC697700, LOC702672, LOC703076, LOC703194, LOC703872, LOC703921, LOC704989, LOC705696, LOC705939,
LOC706063, LOC706173, LOC706390, LOC706634, LOC709988, LOC710287, LOC711101, LOC711182, LOC711261, LOC711986, LOC712267, LOC712294, LOC712324, LOC713490, LOC717142, LOC717978, LOC718576, LOC718909, LOC718942, LOC719082, LOC722102, LPIN3, LPP, LPXN, LRP1,
LRRC1, LRRC25, LRRK1, LRRK2, LSAMP, LSM14A, LSM4, LSMEM1, LURAP1, LZTFL1, LZTS2, MACIR, MAF1, MAGEC2, MAGED2, MALT1, MAP1LC3A, MAP2K1, MAP2K2, MAP2K4, MAP3K11, MAP3K12, MAP3K14, MAP3K20, MAP3K5,
MAP3K8, MAP4K5, MAP7, MAPK1, MAPK3, MAPK7, MAPK8IP1, MAPK9, MAPKAPK5, MAPT, MARCHF7, MARK2, MARK4, MASP1, MATK, MBLAC1, MBNL1, MBNL3, MCC, MCF2, MCF2L, MCF2L2, MCL1, MCM3AP, MCTP2,
ME1, MEAK7, MECP2, MEN1, MESD, METAP2, METTL13, METTL18, METTL3, MEX3A, MGLL, MICAL1, MICAL3, MICALL1, MID1, MIDN, MIGA2, MINDY4, MIOS, MIPOL1, MKKS, MKLN1, MKNK2, MLC1, MLKL,
MLX, MMAA, MMP3, MOAP1, MOB2, MOCS1, MOCS3, MON2, MORC2, MPG, MPP4, MSI2, MTA1, MTFR1, MTHFS, MTMR2, MTMR3, MTMR4, MTMR7, MTMR9, MUC13, MVB12B, MVP, MX1, MXD4,
MYB, MYD88, MYH10, MYH11, MYH9, MYO10, MYO19, MYO1F, MYO5A, MYO5C, MYO6, MYO7A, MYPN, N4BP1, N4BP2, NAA10, NAA11, NAA15, NAA16, NAA20, NAA25, NAA30, NAA35, NAA50, NAA80,
NABP1, NACC1, NAF1, NANOS1, NANOS3, NANS, NAP1L2, NARS1, NAXE, NBR1, NCAM1, NCAPD2, NCAPH, NCBP1, NCBP2, NCCRP1, NCDN, NCF1, NCF2, NCF4, NCK1, NCK2, NCKAP1L, NCOA3, NDN,
NDRG1, NDRG2, NDRG4, NDST1, NECAB1, NEDD4, NEDD9, NEK1, NEK2, NEMF, NET1, NEU2, NEURL1B, NEUROD4, NF2, NFAT5, NFATC2, NFATC3, NFATC4, NFE2L2, NFKB1, NFKBIE, NFU1, NGB, NGEF,
NHLRC2, NIBAN1, NIBAN2, NINL, NISCH, NIT2, NKIRAS1, NKTR, NLRC4, NLRP10, NLRP11, NLRP2, NLRP3, NMBR, NME7, NME8, NMI, NMRK1, NOCT, NOL3, NOP53, NOTCH4, NPAS4, NPLOC4, NR3C1,
NR4A1, NRBP1, NRP1, NSF, NTMT1, NTN1, NTRK2, NUDCD1, NUDT1, NUFIP2, NUP85, NUTF2, NWD1, NXN, NXT1, NXT2, ODAM, OGA, OGFOD1, OGT, OLA1, OLFM4, OPN3, OPTN, ORAI2,
OSGEP, OSTF1, OTOG, OTUD4, P4HB, PAAF1, PACSIN1, PACSIN3, PADI1, PADI3, PAFAH1B2, PAIP1, PAK1, PAK2, PAK5, PALD1, PALLD, PAPOLG, PAPSS1, PAPSS2, PARD6A, PARD6B, PARG, PARK7, PARP14,
PARP9, PARVA, PAWR, PBXIP1, PCBP2, PCBP4, PCMT1, PCTP, PDC, PDCD10, PDCD11, PDCD2, PDCD6IP, PDE10A, PDE11A, PDE4A, PDE4B, PDE6D, PDE9A, PDLIM3, PDLIM4, PDPK1, PDPN, PDSS2, PDX1,
PDXP, PDZD2, PDZRN3, PER1, PER3, PFDN2, PFDN5, PFKL, PFKM, PFKP, PGM2, PGM2L1, PGPEP1, PHACTR1, PHETA2, PHF23, PHKG2, PHLDB2, PHLPP2, PI4K2B, PICK1, PIDD1, PIGN, PIK3C2A, PIK3C2B,
PIK3CB, PIK3CD, PIK3CG, PIK3R1, PIK3R2, PIK3R5, PINK1, PIP4K2A, PIP4K2C, PIP5K1A, PIP5K1B, PIP5K1C, PIP5KL1, PITPNA, PITPNM1, PJA2, PKHD1, PLAA, PLCD1, PLCD4, PLCE1, PLCG1, PLCG2, PLEKHA1, PLEKHA3,
PLEKHA7, PLEKHG1, PLEKHG2, PLEKHG3, PLEKHG4B, PLIN1, PLIN4, PLS3, PLSCR3, PML, PMVK, POGZ, POLA1, POLB, POLR1C, POLR2A, POLR3B, POU1F1, PPARGC1A, PPFIA1, PPFIBP1, PPFIBP2, PPIL4, PPM1D, PPP1CA,
PPP1CB, PPP1R12A, PPP1R13B, PPP1R13L, PPP2R3C, PPP2R5E, PPP3CA, PPP3CB, PPP4C, PPP4R3A, PPP6C, PRDM16, PRDX5, PREPL, PREX1, PREX2, PRICKLE1, PRKAA1, PRKAG1, PRKAG2, PRKAG3, PRKCA, PRKCB, PRKCD, PRKCE,
PRKCG, PRKCH, PRKCI, PRKCZ, PRMT1, PRMT2, PRMT2IP, PRMT3, PRMT7, PROX1, PRR7, PRUNE1, PRXL2B, PSAPL1, PSAT1, PSKH1, PSMA1, PSMA3, PSMA5, PSMA7, PSMA8, PSMC2, PSMC4, PSMC5, PSMD10,
PSMD12, PSMD3, PSMD5, PSMD6, PSMD7, PSME4, PSMF1, PSRC1, PSTPIP1, PSTPIP2, PTGES2, PTGIR, PTHLH, PTK2B, PTK6, PTPA, PTPN12, PTPN2, PTPN23, PTPN7, PTPRH, PTTG1, PXDNL, PXK, PXN,
PYCARD, PYDC2, PYM1, RAB13, RAB14, RAB1A, RAB23, RAB24, RAB3GAP2, RAB40B, RAB40C, RAB41, RAB6A, RAB6B, RAB9A, RAB9B, RABEP1, RABEP2, RABGAP1, RAC2, RAD51, RAD51C, RAD51D, RAF1, RALBP1,
RALGAPA2, RALGDS, RANBP1, RANBP9, RANGRF, RAP1B, RAP1GAP, RAP1GAP2, RAP2A, RAP2B, RAP2C, RAPGEF2, RAPGEF4, RAPGEF6, RARA, RARS1, RASA1, RASA4B, RASAL1, RASGRF1, RASGRP1, RASGRP2, RASGRP4, RASSF10, RASSF2,
RASSF3, RB1CC1, RBM18, RBM24, RBP1, RBPMS, RBPMS2, RBX1, RC3H1, RCCD1, RCHY1, RCOR3, RDM1, RECQL5, RELA, RELB, RELT, REPIN1, REPS1, REPS2, RERG, REST, RFFL, RFWD3, RGP1,
RGS1, RGS10, RGS13, RGS2, RGS22, RGS5, RGS6, RGS7, RHOA, RIC8B, RIGI, RILPL1, RILPL2, RIMKLB, RIPK2, RIPOR1, RIPOR2, RITA1, RLBP1, RMND5B, RNASEH2A, RNASEL, RNF111, RNF114, RNF14,
RNF146, RNF169, RNF187, RNF216, RNF25, RNF31, RNF32, RNF34, RNF7, RO60, ROCK2, RP9, RPAP3, RPGRIP1L, RPL10A, RPL13, RPL14, RPL18, RPL22L1, RPL24, RPL34, RPL36, RPL38, RPL5, RPL6,
RPL7, RPL9, RPLP1, RPN1, RPP21, RPS14, RPS16, RPS20, RPS21, RPS27, RPS27L, RPS29, RPS3, RPS5, RPS6KA1, RPS6KA3, RPS6KB2, RPTOR, RRAGC, RRAGD, RRM1, RRP8, RTCB, RUFY1, RUNX2,
RUNX3, RUSC1, RUSC2, RUVBL1, RUVBL2, RXRB, S100A16, S100A3, S100A6, S100A8, S100A9, S100B, SAE1, SAMD4A, SAMD4B, SAMD9, SAP18, SAPCD2, SAR1A, SAR1B, SASH1, SAYSD1, SBDS, SCARF2, SCEL,
SCHIP1, SCLY, SCNN1A, SCOC, SCYL3, SDCBP, SDCBP2, SDE2, SEC16A, SEC23A, SEC23B, SEC24A, SEC24B, SEC24C, SEC24D, SEC31B, SELENBP1, SEMA5B, SENP2, SERBP1, SERGEF, SERINC5, SERPINB10, SERPINB13, SERPINB8,
SERPINB9, SERPINE2, SERTAD2, SFRP1, SGSM1, SGSM3, SGTA, SH2B1, SH2D3C, SH2D4A, SH3BGRL3, SH3D19, SH3GLB1, SH3GLB2, SH3KBP1, SHARPIN, SHB, SHC1, SHFL, SHMT1, SHOC2, SHQ1, SIAH2, SIRT2, SIX5,
SKAP2, SKIC3, SKIC8, SKP2, SLA, SLA2, SLAIN2, SLBP, SLC12A3, SLC2A1, SLC2A10, SLC2A4, SLC34A2, SLC44A1, SLC46A1, SLC66A2, SLC7A5, SLC8A3, SLC9B1, SLX1A, SMAD1, SMAD2, SMAD3, SMAD4, SMAD5,
SMAD7, SMAD9, SMAP2, SMC1A, SMC4, SMG6, SMG7, SMOX, SMURF1, SMURF2, SMYD2, SNAI2, SNAPIN, SNF8, SNRPB, SNRPD1, SNRPD2, SNRPD3, SNRPE, SNRPG, SNUPN, SNX1, SNX10, SNX17, SNX2,
SNX27, SNX3, SNX32, SNX33, SNX5, SNX6, SNX8, SNX9, SOCS6, SORT1, SOS1, SOS2, SOX30, SPACA9, SPAG5, SPAG9, SPART, SPAST, SPATA18, SPATA24, SPC25, SPG11, SPHK2, SPINK5, SPINT1,
SPIRE1, SPMIP6, SPMIP9, SPR, SPRED1, SPRED2, SPRY2, SPRY4, SPSB1, SPTBN1, SPTBN2, SRC, SRGAP2, SRI, SRMS, SRP14, SRP68, SRP72, SRP9, SRPK1, SRPK2, SS18L1, SSTR2, STAB2, STAC,
STAC2, STAC3, STAMBP, STAP1, STARD7, STAT1, STAT2, STAT3, STAT4, STAT5A, STAT6, STAU1, STAU2, STEAP2, STING1, STK11, STK16, STK24, STK36, STK38, STK38L, STK4, STK40, STOML2, STOX1,
STRADA, STRADB, STRAP, STX10, STX17, STX6, STXBP1, STXBP2, STXBP3, STXBP5, SUFU, SUGT1, SULT1A3, SULT1B1, SULT1C2, SULT1C3, SULT1C4, SULT1E1, SULT2A1, SULT2B1, SULT4A1, SULT6B1, SYAP1, SYK, SYNCRIP,
SYS1, TAB1, TAB2, TAB3, TANGO2, TANK, TAOK1, TASL, TASOR2, TASP1, TBC1D10A, TBC1D10B, TBC1D10C, TBC1D13, TBC1D15, TBC1D16, TBC1D2, TBC1D23, TBC1D2B, TBC1D5, TBC1D7, TBCB, TBCC, TBL2, TCHP,
TCL1A, TCP1, TDO2, TDRD3, TEC, TENT4B, TEPSIN, TERT, TES, TESC, TFDP3, TFE3, TFEB, TGM1, TGM2, TGS1, THAP4, THOC7, THRA, THSD1, THUMPD3, TIA1, TIAL1, TIAM2, TICAM1,
TIGD7, TIPE3, TLE1, TLE6, TLN1, TLN2, TM7SF3, TMC3, TMCC1, TMEFF1, TMEM134, TMEM266, TMEM50A, TMEM50B, TMEM87A, TMEM88, TNFRSF10A, TNIK, TNIP1, TNIP2, TNPO1, TNPO3, TNRC18, TNRC6A, TNRC6B,
TNRC6C, TNS4, TOLLIP, TOM1, TOM1L1, TOP2B, TOPAZ1, TOX3, TP53, TP53BP2, TP53INP1, TP53INP2, TPP2, TPPP, TPPP2, TRAF2, TRAF4, TRAF5, TRAF6, TRAPPC10, TRAPPC2, TRAPPC2L, TRAPPC9, TREML1, TREX1,
TRIM16, TRIM26, TRIM29, TRIM36, TRIM37, TRIM41, TRIM45, TRIM47, TRIM5, TRIM56, TRIM65, TRIM8, TRIO, TRIP4, TRIP6, TRMT10B, TRMT2A, TRPC4AP, TRUB1, TSC1, TSC2, TSG101, TTBK1, TTBK2, TTC1,
TTC5, TTC7B, TTF2, TTLL12, TTLL5, TUB, TUT4, TUT7, TWF1, TWSG1, TXLNG, TXNDC11, TXNDC9, UBA1, UBA6, UBA7, UBAC1, UBAP1, UBASH3A, UBE2D1, UBE2D4, UBE2N, UBE2O, UBE2Z, UBL4A,
UBQLN1, UBR5, UBXN1, UBXN6, UCHL3, UCHL5, UNC13D, UNC45A, UNC5CL, UNK, UNKL, UPF1, UPF2, UPF3B, URGCP, URM1, UROC1, USH1C, USH1G, USO1, USP11, USP14, USP15, USP2, USP21

GO term: cytosol
The part of the cytoplasm that does not contain organelles but which does contain other particulate matter, such as protein complexes.
Identifier: GO:0005829
Parent terms: is a cellular anatomical structure; part of cytoplasm
Child terms with annotated genes: phosphopyruvate hydratase complex (5); chaperonin-containing T-complex (10); hemoglobin complex (7); 6-phosphofructokinase complex (3); ribonucleoside-diphosphate reductase complex (3); guanylate cyclase complex, soluble (3); IkappaB kinase complex (7); cytosolic ribosome (209); cytosolic proteasome complex (1); TSC1-TSC2 complex (3); apoptosome (3); 6-phosphofructo-2-kinase/fructose-2,6-biphosphatase complex (3); canonical inflammasome complex (17); ER membrane insertion complex (10); Las1 complex (1); ripoptosome (5); presynaptic cytosol (18); postsynaptic cytosol (18); mCRD-mediated mRNA stability complex (5); non-canonical inflammasome complex (1); sulfurtransferase complex (5); GLI-SUFU complex (3)
